Organism: Sus scrofa
Source: Gene Ontology annotations
Aspect: biological process
Evidence codes: IBA biological aspect of ancestor; IEA electronic annotation

Genes annotated directly (4):
- ACTG1 (actin gamma 1): involved in, IEA
- DSG3 (desmoglein 3): involved in, IEA
- MPDZ (multiple PDZ domain crumbs cell polarity complex component): involved in, IBA
- PATJ (PATJ crumbs cell polarity complex component): involved in, IBA

Further genes annotated to more specific terms (17):
CLDN1 CLDN9 ESAM FRMPD2 ILDR1 LSR MARVELD3 MICALL2 MPP7 OCEL1 OCLN PAK2 PECAM1 POF1B RAB13 RAMP2 TBCD

GO term: tight junction assembly
A cellular process that results in the aggregation, arrangement and bonding together of a set of components to form a tight junction. A tight junction seals cells together in an epithelium in a way that prevents even small molecules from leaking from one side of the sheet to the other.
Identifier: GO:0120192
Synonyms: occluding cell junction assembly; occluding junction assembly
Parent terms: is a cell-cell junction assembly; is a tight junction organization
Child terms with annotated genes: bicellular tight junction assembly (15); tricellular tight junction assembly (2)
